Organism: Mus musculus
Source: CellMarker 2.0
Tissue: Undefined
Condition: Undefined

Marker genes (3):
- Cd79b (CD79B antigen): experiment (PMID 34642245)
- Cd19 (CD19 antigen): experiment (PMID 34642245)
- Cd79a (CD79A antigen (immunoglobulin-associated alpha)): experiment (PMID 34642245)

Cell type: B cell, Undefined, Undefined
Cell Ontology: CL:0000236
Papers: Single-cell sequencing reveals antitumor characteristics of intratumoral immune cell in old mice. Journal for immunotherapy of cancer 2021 (PMID 34642245)
